microRNA set: NONHSAG024421
Species: Homo sapiens
Database: miEAA, NPInter mature

microRNAs (10):
- hsa-miR-100-5p
- hsa-miR-186-3p
- hsa-miR-187-3p
- hsa-miR-199a-5p
- hsa-miR-199b-5p
- hsa-miR-374c-5p
- hsa-miR-431-5p
- hsa-miR-582-3p
- hsa-miR-613
- hsa-miR-655-3p
